Organism: Homo sapiens
Source: KEA3, STRING library
Content: functional partners from STRING

Associated proteins (1028):
A1BG-AS1, ABCA8, ABHD3, ABL1, ABL2, ACACA, ACE2, ACER1, ACER2, ACER3, ACOT4, ACSL1, ACVR1C, ACY3, ADCK2, ADCY1, ADCY10, ADCY2, ADCY3, ADCY4, ADCY5, ADCY6, ADCY7, ADCY8, ADCY9,
ADHFE1, ADRA1D, AGK, AGPAT3, AGT, AKR7A3, AKT1, AKT1S1, AKT2, AKT3, ALAS2, ALDH1A1, ALDOB, ANK1, ANK2, ANK3, ANKAR, ANKDD1A, ANKDD1B, ANKEF1, ANKLE1, ANKRD24, ANKRD27, ANKRD42, ANKRD44,
ANKRD53, ANKRD60, ANKRD61, ANKRD65, APLP2, APMAP, APOE, APOL6, APP, AQP7, AQP8, AREL1, ARL14, ARL4A, ARRDC1, ARRDC2, ARRDC3, ARRDC4, ARRDC5, ASB7, ASCC1, ASIC1, ASPA, ATF2, ATF3,
ATF7, ATG5, ATG7, ATG9A, ATP6V0A1, ATP6V0A2, ATP6V0A4, ATP9A, ATR, AVP, AVPR1A, AVPR1B, B3GNT8, BAG3, BATF, BATF2, BATF3, BCKDK, BDP1, BECN1, BLK, BLM, BMX, BOLA2, BOLA2B,
BRD1, BRPF1, BRPF3, BSND, BTK, C18orf32, C6orf62, C7orf57, CA14, CACUL1, CALM1, CALM2, CALM3, CAMK1, CAMK1D, CAMK1G, CAMK4, CAT, CCDC198, CCKBR, CCS, CD68, CD99, CDC25A, CDC25B,
CDC25C, CDC42, CDC42BPG, CDC6, CDH18, CDH19, CDHR5, CDK1, CDK10, CDK14, CDK15, CDK16, CDK17, CDK18, CDK2, CDK3, CDK4, CDK5, CDK6, CDK7, CDK9, CDKL1, CDKL2, CDKL4, CDKN2A,
CDKN2C, CELA1, CEND1, CERS2, CERS3, CERS4, CERS5, CERS6, CHEK1, CIB1, CIT, CLCA4, CLCN1, CLCN2, CLCNKB, CLDN2, CMPK1, CNBD2, CNPPD1, COASY, CORO1A, CORO1B, CORO1C, CORO2A, CORO2B,
CORO6, CPLANE2, CREB3L3, CREB5, CS, CSK, CSNK1A1, CSNK1A1L, CSNK1D, CSNK1E, CSNK2A1, CSNK2A2, CSNK2A3, CUL1, CUL3, CYC1, CYP3A4, CYP4A11, CYP4A22, DAB2IP, DAPK2, DAPK3, DBR1, DDIT4, DDIT4L,
DDX27, DHRS7, DIPK1A, DIRAS1, DIRAS2, DIRAS3, DNAH10OS, DNAJC12, DNAJC6, DOCK1, DOCK2, DOCK3, DOCK4, DOCK5, DPP3, DUSP15, DYRK1A, DYRK1B, DYRK2, DYRK3, DYRK4, E2F1, E2F2, E2F3, E2F4,
E2F5, E2F6, E2F7, E2F8, EEF2, EFTUD2, EGLN1, EGLN2, EGLN3, EHMT1, EHMT2, EIF2AK4, EIF3B, EIF3C, EIF3CL, EIF3H, EIF4A3, EIF4B, EIF4E, EIF4EBP2, EIF4G1, EIF4G2, EIF4G3, ELOVL6, ENPP4,
ENTPD8, EPHA10, ERAS, ESPN, EXOSC2, EXOSC3, EXOSC4, EXOSC6, EXOSC8, FA2H, FABP1, FAM111B, FAM168A, FAM222A, FBP1, FGR, FKBP1A, FKBP1B, FKBP1C, FKBP5, FN3KRP, FOS, FOSB, FOSL1, FOSL2,
FOXA1, FOXA2, FOXA3, FOXB1, FOXB2, FOXC1, FOXC2, FOXD1, FOXD2, FOXD3, FOXD4, FOXD4L1, FOXD4L3, FOXD4L4, FOXD4L5, FOXD4L6, FOXE1, FOXE3, FOXF1, FOXF2, FOXG1, FOXH1, FOXI1, FOXI2, FOXI3,
FOXJ1, FOXJ2, FOXJ3, FOXK1, FOXK2, FOXL1, FOXL2, FOXM1, FOXN1, FOXN2, FOXN3, FOXN4, FOXO1, FOXO3, FOXO4, FOXO6, FOXP1, FOXP2, FOXP3, FOXP4, FOXQ1, FOXR1, FOXR2, FOXS1, FRK,
FRMD3, FYN, G6PC1, GAK, GAPDH, GAPDHS, GAPVD1, GAS7, GEM, GFAP, GJB1, GMEB1, GNA11, GNA12, GNA13, GNA14, GNA15, GNAI1, GNAI2, GNAI3, GNAL, GNAO1, GNAQ, GNAS, GNAT1,
GNAT2, GNAT3, GNAZ, GNB1, GNB2, GNB3, GNB4, GNB5, GNG2, GPAT3, GPD1, GPD1L, GPR21, GPR37L1, GPRC5B, GPT, GRAMD1A, GRAMD1B, GRB7, GRIA1, GRIK2, GSK3A, GSK3B, GSTZ1, GUCA1B,
GUCY1A1, GUCY1A2, GUCY1B1, GUCY2C, GUCY2D, GUCY2F, GYS1, HACE1, HAPLN2, HBS1L, HCK, HDAC1, HDAC10, HDAC11, HDAC2, HDAC3, HDAC4, HDAC5, HDAC6, HDAC7, HDAC8, HDAC9, HECTD1, HECTD2, HECTD3,
HECW1, HECW2, HERC3, HERC4, HERC5, HERC6, HIC2, HIPK1, HIPK2, HIPK3, HIPK4, HIRIP3, HMGCS2, HRAS, HSF1, HSF2, HSF4, HSFX1, HSFX2, HSPA1A, HUNK, HUWE1, IDH3B, IDH3G, IFT52,
IGBP1, IGF1, IGF1R, IGF2, IL4, ILK, INPP4A, INPP4B, INPP5J, INS, INSR, INSRR, INTS7, IP6K1, IP6K2, IP6K3, IPMK, IRAK4, IRS1, ISYNA1, ITCH, ITK, JADE1, JADE2, JADE3,
JAZF1, JDP2, KANK1, KANK2, KANK3, KANK4, KAT2A, KAT2B, KBTBD6, KBTBD7, KCNA3, KCNE1, KCNE5, KCNJ1, KCNQ1, KCTD15, KCTD5, KDM4A, KDM4B, KDM4C, KDM4D, KDM4E, KDM5C, KIF12, KLF10,
KLF11, KRAS, L3MBTL1, LAMP1, LAMP2, LAMP3, LAMP5, LCAT, LCK, LOC102724560, LONRF2, LRRK1, LRRK2, LYN, LYPD8, MAF1, MAGI1, MAGI2, MAGI3, MAGIX, MAN2C1, MAP2K1, MAP2K2, MAP2K3, MAP2K4,
MAP2K5, MAP2K6, MAP3K4, MAP3K7, MAP3K8, MAP4K1, MAP4K2, MAP4K3, MAP4K5, MAPK1, MAPK10, MAPK11, MAPK12, MAPK13, MAPK14, MAPK15, MAPK3, MAPK4, MAPK6, MAPK7, MAPK8, MAPK9, MAPKAP1, MAPKAPK2, MAPKAPK3,
MAPKAPK5, MAST1, MATK, MBD2, MBL2, MED26, MELK, METTL2A, METTL2B, MIB1, MIB2, MKNK2, MLLT10, MLLT6, MLST8, MLXIPL, MOS, MRAS, MRPL36, MRPS7, MST1R, MTOR, MUSK, MYBL1, MYLK4,
MYO1E, MYO1F, MYO1H, NAA60, NDRG1, NDRG2, NDRG3, NEDD4, NEDD4L, NEK2, NEK3, NEK4, NEK6, NEK7, NENF, NF1, NFAT5, NFE2L1, NFKBIA, NGEF, NHERF1, NHERF2, NIM1K, NKX6-2, NPC1,
NPC1L1, NPR1, NPR2, NPR3, NPRL2, NR1H4, NR1I2, NR2E3, NR3C1, NR3C2, NRAS, NTRK1, NTRK2, NTRK3, NUAK1, NUAK2, NUDCD1, NUDT12, OMG, ORMDL1, ORMDL2, ORMDL3, OSBPL3, OSBPL8, OXR1,
OXSR1, PAIP1, PAK1, PAK2, PAK3, PAK4, PANK4, PARD6B, PASK, PBK, PCDH18, PCDHGA8, PCK1, PDCD4, PDIK1L, PDK1, PDK2, PDK3, PDK4, PDLIM1, PDP1, PDPK1, PECR, PFKFB1, PHF14,
PHKG1, PHKG2, PHLPP1, PHLPP2, PHOSPHO2, PI3, PI4K2B, PI4KA, PI4KB, PIDD1, PIGK, PIK3C2A, PIK3C2B, PIK3C2G, PIK3C3, PIK3CA, PIK3CB, PIK3CD, PIK3CG, PIK3R4, PIKFYVE, PIM1, PIM2, PIM3, PINK1,
PKDCC, PKMYT1, PKN1, PKN2, PKN3, PLA2G4A, PLCD4, PLCG1, PLEKHA5, PLEKHA7, PLIN4, PLSCR3, PMM2, PNCK, PNMA8B, PNPLA7, PPARD, PPARGC1A, PPEF1, PPEF2, PPFIA2, PPM1A, PPP1CA, PPP1CB, PPP1CC,
PPP1R12A, PPP1R12B, PPP1R12C, PPP1R16A, PPP1R16B, PPP1R1B, PPP2CA, PPP2CB, PPP2R1B, PPP2R2A, PPP2R2B, PPP2R2C, PPP2R2D, PPP2R5A, PPP2R5B, PPP2R5C, PPP2R5D, PPP2R5E, PPP3CA, PPP3CB, PPP3CC, PPP3R1, PPP4C, PPP5C, PPP5D1P,
PPP6C, PPRC1, PRKAA1, PRKAA2, PRKAB1, PRKAB2, PRKACA, PRKACB, PRKACG, PRKAR1A, PRKAR1B, PRKAR2A, PRKAR2B, PRKCD, PRKCE, PRKCH, PRKCI, PRKCQ, PRKCZ, PRKD3, PRKDC, PRKX, PROCA1, PRPF8, PSKH1,
PSKH2, PSMD10, PTEN, PTK6, PTPRA, PTPRT, PUDP, PVALB, RAB11A, RAB11B, RAB12, RAB25, RAB41, RAB4A, RAB5A, RAB5C, RAB6A, RAB6B, RAB6C, RABGEF1, RAC1, RAC2, RAC3, RAF1, RALA,
RALB, RAP1A, RAP1B, RAP2A, RAP2B, RAP2C, RASAL2, RASD1, RASD2, RASL10A, RASL10B, RASL11A, RASL11B, RASL12, RB1, RB1CC1, RBL1, RBL2, REM1, REM2, RERG, RERGL, REV1, RHEB, RHEBL1,
RHOA, RHOB, RHOC, RHOT1, RHOT2, RHOU, RICTOR, RIPK3, RIPK4, RIT1, RIT2, RNASEL, ROR1, ROR2, RORA, RORB, RORC, RPL17, RPL8, RPS12, RPS13, RPS18, RPS19, RPS21, RPS27A,
RPS5, RPS6, RPTOR, RRAD, RRAGA, RRAGB, RRAGC, RRAGD, RRAS, RRAS2, RRN3, RTL1, SAMD5, SAXO4, SCAND3, SCAP, SCD, SCD5, SCFD2, SCGB1D4, SCNN1A, SCNN1B, SCNN1D, SCNN1G, SCRG1,
SERPINI1, SESN1, SESN2, SESN3, SETD2, SETMAR, SFN, SGK1, SH3PXD2A, SH3PXD2B, SHANK1, SHANK2, SIRT1, SIRT5, SKP1, SLC13A2, SLC13A3, SLC13A5, SLC1A3, SLC1A6, SLC22A11, SLC22A6, SLC26A1, SLC2A10, SLC2A12,
SLC2A13, SLC2A6, SLC2A8, SLC36A1, SLC36A2, SLC36A4, SLC4A8, SLC5A1, SLC5A11, SLC5A3, SLC5A9, SLC6A9, SLC9A3, SLF1, SMG1, SMPD2, SMURF1, SMURF2, SMYD1, SMYD2, SMYD3, SMYD4, SMYD5, SNPH, SOD1,
SOD2, SOD3, SOS1, SOS2, SPTLC1, SPTLC2, SPTLC3, SRC, STK11, STK17A, STK17B, STK24, STK25, STK26, STK3, STK32B, STK33, STK35, STK38, STK38L, STK39, STK4, STK40, STX12, SUB1,
SUOX, SUPT5H, SUV39H1, SUV39H2, SYNJ1, SYNJ2, SYNRG, SYVN1, TBC1D14, TBC1D16, TBC1D5, TBPL1, TCEA1, TCEA2, TCEA3, TCEANC, TCEANC2, TEAD1, TEAD2, TEAD3, TEAD4, TEC, TEN1-CDK3, TERT, TGFB1,
TGM3, TM4SF4, TMCO1, TMEM145, TMEM14B, TMEM164, TNKS, TNKS2, TNS1, TNS2, TNS3, TP53, TP53RK, TPT1, TPTE, TPTE2, TREH, TRIB1, TRIB2, TRIB3, TRIM14, TRIP12, TRPA1, TRPM1, TRPM2,
TRPM3, TRPM6, TRPM7, TRPM8, TRPV5, TRRAP, TSC1, TSC2, TSC22D1, TSC22D2, TSC22D3, TSC22D4, TSSK1B, TSSK2, TSSK3, TSSK4, TSSK6, TTBK1, TUBB1, TXK, TXNIP, UBA52, UBB, UBC, UBE2G1,
UBE2J1, UBE2J2, UBE3A, UBE3B, UBE3C, UBR5, UGT8, ULK1, ULK2, ULK3, UPK2, UQCRFS1, VAPA, VAPB, VAX1, VDR, VPS11, VPS18, VRK1, VSIG2, WDR7, WIPI1, WIPI2, WNK1, WNT1,
WRN, WWC1, WWC2, WWC3, WWP1, WWP2, WWTR1, XPNPEP2, XPNPEP3, YAP1, YWHAB, YWHAE, YWHAG, YWHAH, YWHAQ, YWHAZ, ZDBF2, ZFP64, ZIC3, ZMYND15, ZNF296, ZNF331, ZNF367, ZNF423, ZNF480,
ZNF488, ZNF597, ZNF75D

Kinase: SGK2 (serum/glucocorticoid regulated kinase 2)
